Organism: Homo sapiens
Source: Harmonizome dataset Reactome Pathways 2014
Set type: pathway

Genes (26):
POLR3H GTF3C1 GTF3C2 POLR3C GTF3C4 POLR3F POLR3A CRCP BRF1 POLR2E POLR3E POLR1D POLR3B GTF3C3 POLR1C POLR3GL POLR2K POLR3D GTF3C5 TBP POLR3K POLR3G POLR2F POLR2L POLR2H
BDP1

Gene list: RNA Polymerase III Transcription Initiation From Type 2 Promoter
Link: http://www.reactome.org/PathwayBrowser/#/R-HSA-76066
